Gene list: BHY
Species: Homo sapiens
Database: Harmonizome dataset DepMap CRISPR Gene Dependency
Description: cell line derived from Head and Neck Carcinoma Tumour (Cell Model Passports, SIDM00986)
Link: https://depmap.org/portal/cell_line/ACH-000548
Set type: cell line
Association: gene-cell line associations by sensitivity of cell line to gene knockdown
Measurement: relative cell proliferation

Genes (357):
CHMP1B, KRTAP5-9, RAB3GAP1, ZNF326, SMPD3, TNFAIP3, RAB3GAP2, PLVAP, SLC10A7, DHCR7, CA1, CYLD, ALCAM, SLC25A52, TBC1D20, LRRC32, STAM2, LCORL, NPC2, RAB14, ZFYVE27, YIPF6, ATRNL1, WWP2, SOST,
HOGA1, RAPGEF3, CTTN, FGF19, TXNIP, NADSYN1, TMEM203, PSAP, MARVELD3, DOCK5, DERL1, SLC35B4, ITGA3, SMPD1, CALR, ISG15, C16orf46, KLHL3, MCOLN2, DCANP1, FAM163A, SLC11A2, SELP, MYO7A, PLEKHB1,
PGLYRP4, SLC1A6, RAB18, UGCG, DCUN1D4, AGRP, PTPN1, SCFD2, SNX30, ALG3, BTG1, PGLYRP3, TP63, GNLY, TICAM2, VCAM1, OR10Z1, RAB5C, FIG4, ARID4A, ADAMTS4, OMP, CNIH1, TEX101, IGSF6,
NFKB2, ATP6V0E1, BIVM, PKD2L1, CMTM1, TMEM9, GOLGA1, ZNF395, OR8U1, YIPF5, ISX, C5orf15, TMED6, DMXL1, P2RY6, EIPR1, ERMP1, TMPRSS12, USP32, ASB12, KCNE3, MTMR3, NRN1L, TNKS2, C19orf44,
ARHGEF17, OR5L2, ALG5, AKTIP, MINPP1, NPAS4, IL23R, ZHX1, SNAI2, JAG1, RAPGEF4, GBP4, PNRC2, SPTLC2, SYT2, FGF4, SLC22A10, EMC2, ZNF443, DIRAS3, MTAP, TSPYL6, MMP15, STAM, ATP6V1E2,
GLRX, PPME1, PALMD, TRAPPC13, MBD3L1, TRAPPC2L, ITGB1, GBP5, TM2D1, RUNDC3A, ACTL7A, DPM1, RNH1, GIT2, NPC1, ZFYVE9, OR5B12, MCPH1, TBC1D2, E2F1, TGFBRAP1, JUNB, NPR3, NUMB, CAPN5,
FGD2, ABCA4, OR6C1, TEX35, TMCO5A, TMEM68, TMCO6, ZP2, POU3F3, NYNRIN, LCE3D, TMBIM6, PCDH1, SETD1B, NR1I3, VPS4B, GAB1, AFM, EGFR, DOK1, EVI5, F3, SCIN, FABP2, PDPR,
KIF21A, OSR2, DNAI3, IL37, PLAAT5, ATP6V0A1, YTHDC2, CNGB3, IER3IP1, SNX4, CPB1, FADD, MAJIN, OR5P2, PAK4, RNF217, CAMSAP2, ADAMTS19, RAB2A, SPATA2, GUCA1B, IST1, C19orf25, CLEC17A, SOCS3,
ABCC2, SLFN13, OR8J1, CFAP69, MUCL3, PTAR1, RGSL1, THUMPD1, SLF1, FIGLA, DPYD, RBFOX2, RER1, EDC4, KCNS2, RAB6B, AKAP10, CASQ1, IFFO1, CRISP1, VPS8, PDE2A, LARP1, UCP3, OR5F1,
RBM15B, SPATA6, GRIN2A, MARK2, VTA1, OR51I2, EPB41L4A, SLC22A25, LYLDT1, RCOR2, IFIT1, OR7C1, ARHGAP15, ARHGAP21, ITIH1, SNX15, PHOX2A, GBP6, ACSM2B, CASR, SPINK8, BORCS5, EMC6, SLC16A8, FAM110A,
SERPINA7, PDLIM2, NONO, TMED5, PTBP2, TNFSF8, ZBED11, CBLN1, TNNI3K, PDF, RND1, SPOCK2, TDRD10, IL36A, OR52N4, SLFN12L, PPIB, TWF2, ASB14, ANKMY2, RAPGEF1, TPP2, DIPK1A, ATXN7L3, GDF6,
EPB41L2, ARFGAP1, FAM120A, IFNA2, METTL21C, LRRC57, ZNF319, YAP1, ATG16L1, APOBEC4, CD5, POMC, SLCO1B1, RIPPLY1, OR1L8, PLAAT3, STK4, ZNF226, MPP2, JCAD, SPINK2, DNTT, SLC8B1, FUBP1, ARHGEF7,
SUCO, KXD1, VPS4A, RGS16, NEK9, ZNF317, RIMS3, PGM2L1, SCGB2A1, ZNF449, NFKBIB, CREBL2, CTSW, LYSET, ZG16, ALDH9A1, SLC35A3, CCR5, KRTAP23-1, FITM2, SH2D1B, RGS21, OR2AG1, CLCC1, GRM2,
MLX, ZNF684, PCDHA7, CHGA, NRXN2, SLC35E1, VMA21, CDH6, CLEC16A, IL5, PYY, OR10P1, RGL1, TRAM2, SQLE, TLCD4, CFAP65, TMT1B, NFKBIA, SLC22A9, SYT7, MEP1B, CDHR4, ST7, KRTAP5-11,
TIPARP, ADAMTS10, IGF2R, TIPE2, GOLGA6L6, ACSL3, SGTB
